Organism: Rattus norvegicus
Source: Rat Genome Database disease ontology annotations
Evidence codes: ISO sequence orthology

Genes annotated directly (2):
- Tubb5 (tubulin, beta 5 class I): ISO from ClinVar PMID:25741868
- Tubb3 (tubulin, beta 3 class III): ISO from CTD; ISO from OMIM; ISO from ClinVar PMID:18414213

Disease: congenital fibrosis of the extraocular muscles 3A
A congenital fibrosis of the extraocular muscles that is characterized by a variable phenotype where individuals may not have bilateral involvement, may be able to raise the eyes above midline, or may not have blepharoptosis and that has material basis in heterozygous mutation in the TUBB3 gene on chromosome 16q24.
Identifier: DOID:0081017
Synonyms: CFEOM3A; congenital fibrosis of extraocular muscles 3A, with or without extraocular involvement; FEOM3 LOCUS
Parent terms: is a autosomal dominant disease; is a congenital fibrosis of the extraocular muscles; is a Hereditary Eye Diseases
